Organism: Rattus norvegicus
Source: Rat Genome Database disease ontology annotations
Evidence codes: ISO sequence orthology; ISS sequence or structural similarity

Genes annotated directly (19):
- Arg1 (arginase 1): ISO PMID:31838832
- C5ar1 (complement C5a receptor 1): treatment, ISO PMID:30634407
- Ccl2 (C-C motif chemokine ligand 2): ISO PMID:30626685
- Ccl3 (C-C motif chemokine ligand 3): ISO PMID:30626685
- Cd14 (CD14 molecule): ISO PMID:31838832
- Cd40lg (CD40 ligand): treatment, ISO PMID:30911758
- Cxcl10 (C-X-C motif chemokine ligand 10): ISO PMID:30626685
- Cxcl9 (C-X-C motif chemokine ligand 9): ISO PMID:30626685
- Dpp4 (dipeptidylpeptidase 4): ISO PMID:30626685; ISS from MouseDO | severity, ISO PMID:31838832 | treatment, ISO PMID:30256968
- Ifna4 (interferon, alpha 4): disease progression, ISO PMID:30626685
- Ifnb1 (interferon beta 1): disease progression, ISO PMID:30626685
- Ifng (interferon gamma): treatment, ISO PMID:30634407
- Il10 (interleukin 10): ISO PMID:32364527
- Il1a (interleukin 1 alpha): onset, ISO PMID:32364527
- Il1b (interleukin 1 beta): ISO PMID:30626685 | onset, ISO PMID:32364527 | treatment, ISO PMID:30634407
- Il23a (interleukin 23 subunit alpha): ISO PMID:32364527
- Il6 (interleukin 6): ISO PMID:30626685; ISO PMID:30634407
- Il7 (interleukin 7): onset, ISO PMID:32364527
- Tnf (tumor necrosis factor): ISO PMID:30634407

Disease: Middle East respiratory syndrome
A Coronavirus infectious disease that is characterized by severe respiratory illness, including fever, cough, and shortness of breath and that has material basis in Middle East respiratory syndrome-related coronavirus (MERS-CoV, Betacoronavirus cameli).
Identifier: DOID:0080642
Synonyms: MERS; MERS (Middle East respiratory syndrome)
Parent terms: is a Coronavirus infectious disease
